Organism: Homo sapiens
Source: Harmonizome dataset GO Molecular Function Annotations 2023
Set type: molecular function
Association: gene-molecular function associations from curated gene annotations
Measurement: association by literature curation

Genes (27):
- CHRM1 (cholinergic receptor muscarinic 1)
- CHRM2 (cholinergic receptor muscarinic 2)
- CHRM3 (cholinergic receptor muscarinic 3)
- CHRM4 (cholinergic receptor muscarinic 4)
- CHRM5 (cholinergic receptor muscarinic 5)
- DHX8 (DEAH-box helicase 8)
- DRD4 (dopamine receptor D4)
- HRH2 (histamine receptor H2)
- HRH3 (histamine receptor H3)
- HRH4 (histamine receptor H4)
- HTR1A (5-hydroxytryptamine receptor 1A)
- HTR1B (5-hydroxytryptamine receptor 1B)
- HTR1D (5-hydroxytryptamine receptor 1D)
- HTR1E (5-hydroxytryptamine receptor 1E)
- HTR1F (5-hydroxytryptamine receptor 1F)
- HTR2A (5-hydroxytryptamine receptor 2A)
- HTR2B (5-hydroxytryptamine receptor 2B)
- HTR2C (5-hydroxytryptamine receptor 2C)
- HTR3A (5-hydroxytryptamine receptor 3A)
- HTR3B (5-hydroxytryptamine receptor 3B)
- HTR3C (5-hydroxytryptamine receptor 3C)
- HTR3D (5-hydroxytryptamine receptor 3D)
- HTR3E (5-hydroxytryptamine receptor 3E)
- HTR4 (5-hydroxytryptamine receptor 4)
- HTR5A (5-hydroxytryptamine receptor 5A)
- HTR6 (5-hydroxytryptamine receptor 6)
- HTR7 (5-hydroxytryptamine receptor 7)

Set: serotonin receptor activity
Combining with the biogenic amine serotonin and transmitting the signal across the membrane by activating an associated G-protein. Serotonin (5-hydroxytryptamine) is a neurotransmitter and hormone found in vertebrates and invertebrates. (Gene Ontology, GO_0004993)
Link: http://amigo.geneontology.org/amigo/term/GO:0099589
